TRIM62 (Homo sapiens): relations recorded in MSigDB transcription factor motif sets

TRIM62 has its expression controlled by MYOG; REPIN1; RREB1; SP1; STAT4; STAT5A; TFAP4; TFCP2; TLX2; UBP1.